Transcription factor: Pparg (peroxisome proliferator activated receptor gamma)
Species: Mus musculus
Database: TransmiR v3, literature

Activated microRNAs (10):
- mmu-mir-7b: EL4, Luciferase reporter assay; PMID 38632598
- mmu-mir-205: PMID 22319216
- mmu-mir-182: PMID 22319216
- mmu-mir-183: PMID 22319216
- mmu-mir-223: PMID 26436647
- mmu-mir-96: PMID 22319216
- mmu-mir-378: PMID 22319216
- mmu-mir-148b: PMID 22319216
- mmu-mir-103-1: PMID 22319216
- mmu-mir-23a: bone marrow-derived macrophages, ChIP, Luciferase reporter assay; PMID 31091119

Regulated microRNAs, direction not stated (4):
- mmu-mir-30e: hepatic stellate cells, ChIP; PMID 31871210
- mmu-mir-338: hepatic stellate cells, ChIP; PMID 31871210
- mmu-mir-29c: hepatic stellate cells, ChIP; PMID 31871210
- mmu-let-7g: hepatic stellate cells, ChIP; PMID 31871210
